Gene group: Chemoreceptors (CHEMOR)
Species: Drosophila melanogaster
Database: FlyBase gene groups
Identifier: FBgg0000119
Parent terms: subgroup of Transmembrane receptors (TM-R); subgroup of Ligand-gated ion channels (LGIC)
Child terms with annotated genes: Odorant receptors (OR) (60); Gustatory receptor-like (GRL) (10); Otopetrin-like proton channels (OTOPL) (3); Gustatory receptors (GUSTR) (60); Phtf putative seven transmembrane domain ion channels (PHTF) (1)

Odorant receptors (OR) (60):
Or10a, Or13a, Or19a, Or19b, Or1a, Or22a, Or22b, Or22c, Or23a, Or24a, Or2a, Or30a, Or33a, Or33b, Or33c, Or35a, Or42a, Or42b, Or43a, Or43b, Or45a, Or45b, Or46a, Or47a, Or47b,
Or49a, Or49b, Or56a, Or59a, Or59b, Or59c, Or63a, Or65a, Or65b, Or65c, Or67a, Or67b, Or67c, Or67d, Or69a, Or71a, Or74a, Or7a, Or82a, Or83a, Or83c, Or85a, Or85b, Or85c, Or85d,
Or85e, Or85f, Or88a, Or92a, Or94a, Or94b, Or98a, Or98b, Or9a, Orco

Gustatory receptor-like (GRL) (10):
- Grl43a (Gustatory receptor-like 43a)
- Grl62c (Gustatory receptor-like 62c)
- Grl62a (Gustatory receptor-like 62a)
- Grl62b (Gustatory receptor-like 62b)
- Grl36a (Gustatory receptor-like 36a)
- Grl40a (Gustatory receptor-like 40a)
- Grl65a (Gustatory receptor-like 65a)
- Grl36b (Gustatory receptor-like 36b)
- GrlHz (Gustatory receptor-like Holozoa)
- Grl58a (Gustatory receptor-like 58a)

Otopetrin-like proton channels (OTOPL) (3):
OtopLa OtopLb OtopLc

Gustatory receptors (GUSTR) (60):
- Gr64f (Gustatory receptor 64f)
- Gr36a (Gustatory receptor 36a)
- Gr61a (Gustatory receptor 61a)
- Gr33a (Gustatory receptor 33a)
- Gr22a (Gustatory receptor 22a)
- Gr10a (Gustatory receptor 10a)
- Gr59d (Gustatory receptor 59d)
- Gr97a (Gustatory receptor 97a)
- Gr22d (Gustatory receptor 22d)
- Gr64b (Gustatory receptor 64b)
- Gr58a (Gustatory receptor 58a)
- Gr22c (Gustatory receptor 22c)
- Gr47b (Gustatory receptor 47b)
- Gr10b (Gustatory receptor 10b)
- Gr89a (Gustatory receptor 89a)
- Gr47a (Gustatory receptor 47a)
- Gr39a (Gustatory receptor 39a)
- Gr9a (Gustatory receptor 9a)
- Gr23a (Gustatory receptor 23a)
- Gr94a (Gustatory receptor 94a)
- Gr28a (Gustatory receptor 28a)
- Gr39b (Gustatory receptor 39b)
- Gr43a (Gustatory receptor 43a)
- Gr32a (Gustatory receptor 32a)
- Gr59b (Gustatory receptor 59b)
- Gr93a (Gustatory receptor 93a)
- Gr21a (Gustatory receptor 21a)
- Gr85a (Gustatory receptor 85a)
- Gr64d (Gustatory receptor 64d)
- Gr59a (Gustatory receptor 59a)
- Gr64e (Gustatory receptor 64e)
- Gr8a (Gustatory receptor 8a)
- Gr58b (Gustatory receptor 58b)
- Gr93c (Gustatory receptor 93c)
- Gr63a (Gustatory receptor 63a)
- Gr22f (Gustatory receptor 22f)
- Gr77a (Gustatory receptor 77a)
- Gr68a (Gustatory receptor 68a)
- Gr59f (Gustatory receptor 59f)
- Gr28b (Gustatory receptor 28b)
- Gr98d (Gustatory receptor 98d)
- Gr93d (Gustatory receptor 93d)
- Gr36b (Gustatory receptor 36b)
- Gr93b (Gustatory receptor 93b)
- Gr57a (Gustatory receptor 57a)
- Gr64a (Gustatory receptor 64a)
- Gr22b (Gustatory receptor 22b)
- Gr98c (Gustatory receptor 98c)
- Gr5a (Gustatory receptor 5a)
- Gr64c (Gustatory receptor 64c)
- Gr59c (Gustatory receptor 59c)
- Gr58c (Gustatory receptor 58c)
- Gr59e (Gustatory receptor 59e)
- Gr36c (Gustatory receptor 36c)
- Gr2a (Gustatory receptor 2a)
- Gr66a (Gustatory receptor 66a)
- Gr98b (Gustatory receptor 98b)
- Gr22e (Gustatory receptor 22e)
- Gr92a (Gustatory receptor 92a)
- Gr98a (Gustatory receptor 98a)

Phtf putative seven transmembrane domain ion channels (PHTF) (1):
- phtf (phtf)
